# urokinase plasminogen activator receptor activity

Organism: Rattus norvegicus
Source: Gene Ontology annotations
Aspect: molecular function
Evidence codes: ISO sequence orthology; TAS traceable author statement

Combining with the urokinase plasminogen activator to initiate a change in cell activity.

Genes annotated directly (1):
- Plaur (plasminogen activator, urokinase receptor): enables, TAS PMID:11953898; ISO

Identifier: GO:0030377
Synonyms: U-plasminogen activator receptor activity; uPAR; urokinase plasminogen activator receptor
Parent terms: is a signaling receptor activity
